Gene list: PMC4206873-srep06566-s7.xls-Sheet1-Integrative Investigation On Breast Cancer In ER PR And HER2-defined Subgroups Using mRNA And miRNA Expression Profiling Xiaofeng Dai Ana Chen Zhonghu Bai ERBB2
Species: Homo sapiens
Database: Enrichr library Rummagene kinases
Study: PMC4206873
Set type: gene sets mined from supplementary tables of open-access papers
Resource: https://rummagene.com/

Genes (56):
- ADAMTS9 (ADAM metallopeptidase with thrombospondin type 1 motif 9)
- ADCY2 (adenylate cyclase 2)
- ARHGEF16 (Rho guanine nucleotide exchange factor 16)
- B9D2 (B9 domain containing 2)
- BLVRB (biliverdin reductase B)
- CAMKK2 (calcium/calmodulin dependent protein kinase kinase 2)
- CD86 (CD86 molecule)
- CWF19L1 (CWF19 like cell cycle control factor 1)
- DARS2 (aspartyl-tRNA synthetase 2, mitochondrial)
- EMD (emerin)
- EMP2 (epithelial membrane protein 2)
- EPHA4 (EPH receptor A4)
- FAM124A (family with sequence similarity 124 member A)
- FHL1 (four and a half LIM domains 1)
- FOXK1 (forkhead box K1)
- HIC2 (HIC ZBTB transcriptional repressor 2)
- IGSF9B (immunoglobulin superfamily member 9B)
- IKZF4 (IKAROS family zinc finger 4)
- LCP1 (lymphocyte cytosolic protein 1)
- MAGOHB (mago homolog B, exon junction complex subunit)
- MAT1A (methionine adenosyltransferase 1A)
- MCHR1 (melanin concentrating hormone receptor 1)
- MOBP (myelin associated oligodendrocyte basic protein)
- MPZL1 (myelin protein zero like 1)
- OAS3 (2'-5'-oligoadenylate synthetase 3)
- PAK5 (p21 (RAC1) activated kinase 5)
- PEG10 (paternally expressed 10)
- PHETA2 (PH domain containing endocytic trafficking adaptor 2)
- PLA2G2F (phospholipase A2 group IIF)
- PNRC1 (proline rich nuclear receptor coactivator 1)
- PPIL2 (peptidylprolyl isomerase like 2)
- PPIP5K1 (diphosphoinositol pentakisphosphate kinase 1)
- RNF122 (ring finger protein 122)
- RPUSD1 (RNA pseudouridine synthase domain containing 1)
- RTL8A (retrotransposon Gag like 8A)
- RTL8B (retrotransposon Gag like 8B)
- RTL8C (retrotransposon Gag like 8C)
- SDHAF2 (succinate dehydrogenase complex assembly factor 2)
- SIGLEC14 (sialic acid binding Ig like lectin 14)
- SIGLEC5 (sialic acid binding Ig like lectin 5)
- SLC16A1 (solute carrier family 16 member 1)
- SLC25A27 (solute carrier family 25 member 27)
- SLTM (SAFB like transcription modulator)
- SOWAHA (sosondowah ankyrin repeat domain family member A)
- TENM4 (teneurin transmembrane protein 4)
- TMEM200B (transmembrane protein 200B)
- TMX1 (thioredoxin related transmembrane protein 1)
- TNFSF12 (TNF superfamily member 12)
- TNFSF12-TNFSF13 (TNFSF12-TNFSF13 readthrough)
- TRIM23 (tripartite motif containing 23)
- WBP1L (WW domain binding protein 1 like)
- ZMYM1 (zinc finger MYM-type containing 1)
- ZNF266 (zinc finger protein 266)
- ZNF469 (zinc finger protein 469)
- ZNF561 (zinc finger protein 561)
- ZNF562 (zinc finger protein 562)
